Organism: Mus musculus
Source: DIANA-TarBase v9

Targets supported by HITS-CLIP (8):
Aco1 Akirin2 Atp5f1b Ecpas Greb1l Herc1 Mcrip2 Plxna1

microRNA: mmu-miR-7224-3p
